# Differentiation

Organism: Homo sapiens
Source: Human Protein Atlas

Genes (787):
AAMP, ABCB5, ABHD5, ACSBG2, ACTL7A, ADAD1, ADAD2, ADAM18, ADCYAP1R1, ADGB, ADGRG1, ADIRF, AFG2A, AGFG1, AGGF1, AGRN, AHDC1, AHI1, AIMP2, ALKBH5, AMBRA1, AMH, AMIGO1, ANAPC2, ANG,
ANGPT1, ANGPT2, ANGPTL6, ANKRD49, ANKS4B, ANPEP, APELA, ARF6, ARHGAP22, ARHGAP24, ARHGEF2, ARHGEF28, ARID4A, ARMC12, ARMC2, ARMC3, ARRDC5, ARX, ASCL1, ASCL2, ASF1B, ASZ1, ATOH1, ATOH7, ATOH8,
ATRAID, AXDND1, AXL, BAG6, BAP1, BATF, BATF2, BCL7B, BEX1, BIN1, BMP1, BMP2, BMP3, BMP4, BMP5, BMP6, BMP7, BMP8A, BMP8B, BNC1, BOLL, BRDT, BTBD1, BTBD18, C14orf39,
C1GALT1, C21orf91, C3orf62, CADM1, CALR3, CAMK1, CAMK2B, CAMK2G, CAPRIN1, CAPRIN2, CASP14, CATSPER1, CATSPER2, CATSPER3, CATSPER4, CATSPERB, CATSPERD, CATSPERG, CATSPERZ, CAVIN4, CBFA2T3, CBX2, CBY1, CBY3, CCDC136,
CCDC146, CCDC159, CCDC38, CCDC42, CCDC63, CCDC85B, CCDC87, CCER1, CCHCR1, CCIN, CCNYL1, CDC20, CDC42, CDHR2, CDHR5, CDK16, CDK6, CDYL, CEBPB, CEMP1, CEND1, CENPF, CEP131, CFAP157, CFAP53,
CFAP54, CFAP69, CFAP91, CHD5, CHL1, CHRDL1, CHRDL2, CIB1, CIBAR1, CIMAP1A, CIT, CITED1, CITED2, CLPTM1, CNMD, CNTF, COL13A1, COL15A1, COL19A1, CPLX2, CPNE1, CPNE5, CPNE6, CPNE9, CREB1,
CREBL2, CREM, CRX, CSPG4, CSPG5, CSRP2, CSRP3, CTBP1, CTBP2, CTNNA2, CXCL17, CYFIP1, CYLC1, CYLC2, DAB1, DAB2, DAPL1, DAZ1, DAZ2, DAZ3, DAZ4, DAZAP1, DAZL, DBN1, DCLK1,
DCSTAMP, DCX, DDX25, DDX4, DHX36, DIAPH2, DISP3, DLEC1, DLL1, DLL3, DLL4, DLX1, DLX2, DMBT1, DMRT1, DMRT3, DMRTC2, DNMT3L, DOCK7, DPY19L2, DPYSL2, DRC7, DRC9, DZIP1, ECSCR,
ECT2, EDA, EDA2R, EDAR, EDARADD, EDF1, EFNA5, EFNB1, EFNB2, EFNB3, EGFL6, EGFL7, EID1, EID2, EID2B, ELAVL3, ELF3, EOMES, EPAS1, EPC1, EPHA2, EREG, FAM120B, FAM209A, FAM209B,
FCRLA, FEV, FEZF1, FEZF2, FFAR4, FGF1, FGF2, FGF23, FGF3, FGF4, FGF6, FGF8, FGF9, FHL1, FIGLA, FKBP6, FLNB, FLT1, FOXA3, FOXJ2, FOXJ3, FOXK1, FOXL2, FOXN1, FOXO1,
FOXO4, FRZB, FXR1, GADD45B, GADD45G, GALNTL5, GAP43, GAS7, GGN, GGNBP2, GK2, GLDN, GLI1, GLIS1, GLIS2, GMCL1, GMCL2, GORASP2, GPER1, GPM6B, GPR157, GPSM1, GSK3B, GTSF1, H1-6,
H1-7, HADH, HAND2, HEMGN, HERC4, HES4, HES5, HES6, HHEX, HIP1, HLX, HMX2, HMX3, HNRNPU, HOOK1, HORMAD1, HSF5, HSPA2, HUWE1, IFRD1, IFT20, IFT25, IFT27, IFT81, IGSF10,
IGSF9, IHO1, IMPACT, INA, INSC, INSM1, IRF6, ISL1, ITGA8, ITGB1BP1, ITSN2, IZUMO3, JAM3, JARID2, JMJD6, KAZALD1, KCTD19, KDF1, KDM3A, KDR, KIF2A, KIFBP, KLC3, KLHL10, KLRK1,
KRTDAP, L1CAM, LARP7, LBX1, LGALS3, LGR4, LHX1, LHX6, LRGUK, LRMDA, LRP4, LRRC34, LRRC46, LRRC8A, LRRK2, LSM14B, M1AP, MAEL, MAK, MAPK7, MARF1, MARK2, MCL1, MDFI, MDGA1,
MDK, MEA1, MECOM, MEF2A, MEF2C, MEF2D, MEIG1, METRN, METTL14, METTL3, MGAT4D, MGP, MIMS2, MIXL1, MKRN2, MLF1, MMP19, MORC1, MORN2, MOSMO, MOSPD1, MROH2B, MRTFB, MSGN1, MUSK,
MYBL1, MYCBPAP, MYF5, MYF6, MYO7B, MYOD1, MYOG, MYRF, MYT1, MYT1L, NAA15, NANOS2, NANOS3, NAV1, NDE1, NDEL1, NDRG2, NEDD4L, NELL1, NEUROD1, NEUROD2, NEUROD4, NEUROD6, NEUROG1, NEUROG2,
NEUROG3, NFATC4, NGEF, NGFR, NGRN, NHLH1, NHLH2, NKAPL, NLRP14, NME1, NME5, NME8, NOBOX, NOG, NOTCH1, NOTCH2, NOTCH2NLA, NOTCH3, NOTCH4, NPAP1, NPAS4, NPHP1, NPNT, NR1D1, NR2C2,
NRP1, NRP2, NSUN2, NTNG1, NTNG2, NTRK1, NTRK2, NTRK3, NUDT21, NUS1, NXN, OBSCN, OCSTAMP, ODF1, ODF2, ODF4, OSBP2, OSGIN1, OSTN, OTP, PABPC1L, PAFAH1B1, PANX1, PAQR5, PAQR7,
PAQR8, PARD3, PARP11, PAX2, PAX4, PAX5, PAX6, PAX8, PBX1, PDCL2, PDILT, PDLIM7, PEG10, PFN4, PGF, PIK3CD, PIWIL1, PIWIL2, PIWIL3, PIWIL4, PKDCC, PLD6, PLET1, PLK5, PMCH,
POU3F2, POU4F2, POU4F3, PPDPF, PPP1R9A, PPP1R9B, PRAME, PRDM16, PRKCH, PRKD1, PRKX, PRM1, PRM2, PRM3, PRMT7, PSMA8, PSMB8, PSME4, PTBP3, PTF1A, PTPRU, PUM1, QKI, RAB29, RACGAP1,
RAI14, RAPGEF2, RARRES2, RASAL1, RASGRP1, RASGRP4, RBM11, RBM24, RBM38, RBM4, RBM45, RBM46, REC114, RFNG, RFX2, RFX3, RFX6, RHBDD1, RHEX, RHOB, RIMBP3, RIMBP3B, RIMBP3C, RIMS1, RIMS2,
RIPOR2, RMDN3, RNF114, RNF151, RNF17, ROBO1, ROBO2, ROBO3, ROBO4, RPL10L, RPS3A, RUFY3, RUNX2, SARM1, SBNO2, SCRIB, SDC2, SEBOX, SEMA3A, SEMA3C, SEMA3D, SEMA3E, SEMA4A, SEMA4B, SEMA4C,
SEMA4D, SEMA4F, SEMA4G, SEMA5A, SEMA5B, SEMA6A, SEMA6B, SEMA6C, SEMA6D, SEMA7A, SEPTIN12, SEPTIN2, SEPTIN4, SEPTIN6, SEPTIN7, SERPINE2, SETD2, SETSIP, SETX, SFMBT1, SFRP1, SFRP2, SFRP4, SFRP5, SH2D2A,
SH3PXD2B, SHANK1, SHB, SHCBP1L, SIAH1, SIK1, SIM1, SIM2, SIRT1, SIRT2, SLC22A16, SLC25A31, SLC26A8, SLC2A14, SLC9A8, SLC9C1, SLCO4C1, SLFN5, SLIT1, SLIT2, SLIT3, SMOC1, SMURF1, SOHLH1, SOHLH2,
SORT1, SOX11, SOX13, SOX5, SOX6, SOX9, SPACDR, SPAG17, SPAG4, SPAG8, SPAST, SPATA16, SPATA19, SPATA20, SPATA24, SPATA25, SPATA31A1, SPATA31A3, SPATA31A5, SPATA31A6, SPATA31A7, SPATA31C1, SPATA31C2, SPATA31D1, SPATA31D3,
SPATA31D4, SPATA31E1, SPATA46, SPATA6, SPATA9, SPEF2, SPEG, SPEM1, SPMAP2, SPMIP6, SPMIP7, SPOCD1, SQSTM1, SRD5A1, SRD5A2, SRPK1, SRPK2, SRPK3, SRRM4, SRY, SSH2, STK11, STK33, STMN1, STRA8,
STRBP, SUN1, SUN5, SUV39H1, SUV39H2, SYAP1, SYNE1, SYT1, SYT17, SYT2, SYT3, SYT4, TAF4B, TAF7L, TAF8, TAL1, TAPT1, TBATA, TBC1D21, TBCB, TCF12, TCF15, TCF23, TCF3, TCF4,
TCFL5, TCP11, TDRD1, TDRD12, TDRD5, TDRD6, TDRD7, TDRD9, TDRKH, TENM3, TENM4, TESC, TESMIN, TEX15, TEX19, TGFB1I1, TGFBR1, TGFBR2, THOC5, THSD7A, TLL1, TLL2, TMEM100, TMEM119, TMEM176B,
TMPRSS12, TNFAIP2, TNFRSF12A, TNFSF11, TNFSF12, TNP1, TNP2, TOPAZ1, TPGS1, TPPP2, TRAPPC9, TRIM54, TRIP13, TSNAX, TSNAXIP1, TSPY1, TSPY10, TSPY2, TSPY3, TSPY4, TSPY8, TSPY9, TSSK1B, TSSK2, TSSK3,
TSSK4, TSSK6, TTC21A, TTLL7, TWIST1, TWIST2, TXNDC2, TXNDC8, TXNRD3, TYMP, UNC13A, UNC45A, UNC45B, UNCX, USH1C, USP42, UTP14C, VAMP5, VEGFA, VEGFC, VEGFD, VIPAS39, VSTM2A, WIPF3, WNT5A,
XBP1, YIPF3, YTHDC2, YTHDF2, YY1, ZAR1, ZAR1L, ZBTB1, ZBTB7A, ZBTB7B, ZC3H12A, ZC3H14, ZC4H2, ZCWPW1, ZEB1, ZFP41, ZFPM2, ZGLP1, ZHX1, ZHX2, ZHX3, ZIC1, ZIC2, ZIC3, ZIC5,
ZMYND15, ZNF268, ZNF281, ZNF3, ZNF423, ZNF431, ZNF521, ZNF541, ZNF750, ZPR1, ZSCAN2, ZSCAN21
